Gene set: 16479007-Table3
Species: Homo sapiens
Database: Harmonizome dataset GeneSigDB Published Gene Signatures
Study: PMID:16479007
Link: http://genesigdb.org/genesigdb/signaturedetail.jsp?signatureId=16479007-Table3
Set type: PubMedID
Association: gene-PubMedID associations by PubMedID of publication reporting gene signature
Measurement: association by data aggregation

Genes (49):
B2M, C4B, CASP1, CASP10, CASP4, CASP7, CDKN3, DAD1, EEF1B2, EIF2AK2, EIF4B, GBP1, HLA-F, IFI16, IFI35, IFI44L, IFI6, IFIH1, IFIT1, IFIT3, IL6, IRF1, IRF7, IRF9, ISG15,
MMP13, MORF4, MX1, MX2, MYD88, OAS1, OAS2, ODC1, PLAAT4, PSMB10, PSMB8, PSMB9, PSME2, RIGI, RSAD2, SP110, STAT1, STAT2, STK17A, TLR3, TNFSF10, TSPAN8, UBA7, USP18
